# Costello syndrome

Organism: Homo sapiens
Source: Orphanet rare diseases and associated genes

A rare syndrome with intellectual disability, characterized by failure to thrive, short stature, joint laxity, soft skin, and distinctive facial features. Cardiac and neurological involvement is common and there is an increased lifetime risk of certain tumors. Costello syndrome belongs to the RASopathies, a group of conditions resulting from germline derived point mutations affecting the RAS-mitogen activated protein kinase pathway.

Associated genes (1):
- HRAS (HRas proto-oncogene, GTPase): disease-causing germline mutation(s) (gain of function), PMID:20301680

Identifier: ORPHA:3071
Parent terms: is a Syndrome associated with hypertrophic cardiomyopathy; is a Noonan syndrome and Noonan-related syndrome; is a Rare developmental defect with skin/mucosae involvement; is a Multiple congenital anomalies/dysmorphic syndrome-intellectual disability; is a Genetic dermis elastic tissue disorder; is a Rare disorder with a moyamoya angiopathy; is a Genetic multiple congenital anomalies/dysmorphic syndrome-intellectual disability; is a Polymalformative genetic syndrome with increased risk of developing cancer
